Organism: Homo sapiens
Source: Gene Ontology annotations
Aspect: molecular function
Evidence codes: EXP inferred from experiment; IBA biological aspect of ancestor; IDA direct assay; IEA electronic annotation; IMP mutant phenotype; NAS non-traceable author statement; TAS traceable author statement

Genes annotated directly (29):
- ACD (ACD shelterin complex subunit and telomerase recruitment factor): enables, IDA PMID:23685356; IEA; IBA
- CTC1 (CST telomere replication complex component 1): enables, IDA PMID:19854130; IBA
- HMBOX1 (homeobox containing 1): enables, IDA PMID:23685356; IMP PMID:23685356; IEA
- HNRNPA1 (heterogeneous nuclear ribonucleoprotein A1): enables, EXP PMID:10323862
- HNRNPD (heterogeneous nuclear ribonucleoprotein D): enables, IDA PMID:8321232
- NUCLEOLIN (nucleolin multifunctional protein): enables, IDA PMID:8321232
- PIF1 (PIF1 5'-to-3' DNA helicase): enables, IDA PMID:16522649
- POT1 (protection of telomeres 1): enables, IDA PMID:23685356; IMP PMID:27013236; IMP PMID:30586141; IMP PMID:35420632; 1 more
- RPA2 (replication protein A2): enables, IBA
- RPA4 (replication protein A4): enables, IBA
- SMG1 (SMG1 nonsense mediated mRNA decay associated PI3K related kinase): enables, IDA PMID:17916692
- SMG5 (SMG5 nonsense mediated mRNA decay factor): enables, IDA PMID:17916692; IBA
- SMG6 (SMG6 nonsense mediated mRNA decay factor): enables, IDA PMID:12699629; IDA PMID:17916692; IBA
- SMG7 (SMG7 nonsense mediated mRNA decay factor): enables, IDA PMID:17916692; IBA
- STN1 (STN1 subunit of CST complex): enables, IDA PMID:19854130; IBA; IEA
- TELO2 (telomere maintenance 2): enables, IBA
- TEN1 (TEN1 subunit of CST complex): enables, IDA PMID:19854130; IBA
- TERF1: enables, IDA PMID:19265708; IDA PMID:19487455; IDA PMID:19854130; IDA PMID:23685356; 4 more
- TERF2: enables, IDA PMID:19854130; IDA PMID:20655466; IDA PMID:23685356; TAS PMID:9476899; 1 more
- TERF2IP (TERF2 interacting protein): enables, IDA PMID:23685356; IBA
- TERT (telomerase reverse transcriptase): enables, TAS PMID:9288757
- TINF2 (TERF1 interacting nuclear factor 2): enables, IDA PMID:12768206; IDA PMID:23685356; IBA
- TP53BP1 (tumor protein p53 binding protein 1): enables, IEA
- UPF1 (UPF1 RNA helicase and ATPase): enables, IDA PMID:17916692; IDA PMID:21829167
- UPF2 (UPF2 regulator of nonsense mediated mRNA decay): enables, IDA PMID:17916692
- UPF3A (UPF3A regulator of nonsense mediated mRNA decay): enables, IDA PMID:17916692; IBA
- XRCC5 (X-ray repair cross complementing 5): enables, IDA PMID:10535943; TAS PMID:12377759; IEA; IBA
- XRCC6 (X-ray repair cross complementing 6): enables, IEA; IBA
- ZBTB10 (zinc finger and BTB domain containing 10): enables, IDA PMID:30629181

Shown not to apply (2):
- KDM1A (lysine demethylase 1A): enables, IDA PMID:24529708
- TERF2IP : enables, TAS PMID:10850490

Complexes and other annotated entities (2):
- SLX4-TERF2 complex: enables, IDA PMID:24012755
- Telomerase holoenzyme complex: enables, NAS PMID:20351177

Further genes annotated to more specific terms (9):
- ZBTB48 (zinc finger and BTB domain containing 48)
- APEX1 (apurinic/apyrimidinic endodeoxyribonuclease 1)
- WRN (WRN RecQ like helicase)
- NABP2 (nucleic acid binding protein 2)
- PURA (purine rich element binding protein A)
- BLM (BLM RecQ like helicase)
- RPA1 (replication protein A1)
- RAD50 (RAD50 double strand break repair protein)
- HNRNPA2B1 (heterogeneous nuclear ribonucleoprotein A2/B1)

GO term: telomeric repeat DNA binding
Any molecular function by which a gene product interacts selectively and non-covalently with a telomeric DNA repeat sequence.
Identifier: GO:0042162
Synonyms: telomeric repeat binding
Parent terms: is a sequence-specific DNA binding
Child terms with annotated genes: double-stranded telomeric DNA binding (9); single-stranded telomeric DNA binding (12); telomeric G-quadruplex DNA binding (2)
